Failure to thrive in infant
Homo sapiens, DisGeNET, all sources

UMLS: C3887638
Class: Disease or Syndrome

Score below 0.1, mostly text-mined (81):
HTC2, CSF3, CYP11B2, MPV17, SCNN1G, SLC4A1, SAR1B, ACADS, ALDOB, APOB, C5, CD19, CFTR, CSF2, CYP11A1, DGUOK, EEF1A2, FCGR2B, FH, G6PC1, GH1, GLI1, HIP1, NR4A1, HOXB@,
HRAS, IGF1, IGFALS, IL7, KCNJ1, KRT6A, LAMA2, LAMC2, MC3R, MC4R, NR3C2, MRC1, PAFAH1B1, PAX7, PLOD1, PYY, RAG1, RAG2, RNF2, SLC2A2, SLC5A1, SLC12A1, STXBP2, SURF1, TSHR,
SLC35A2, WAS, NSD2, MKRN3, HSD17B8, DGAT1, EIF2B2, GDF15, SPINT2, SPINK5, CIT, POFUT1, RBFOX2, LEMD3, MTO1, FBXL4, ACAD8, PYCR2, FOXP3, MBTPS2, TTC19, VARS2, UBA5, ASXL3, NLRP12,
G6PC3, TRMT10A, MRGPRF, ASXL1, H19-ICR, LINC02605
